sclerostin
Homo sapiens, Harmonizome dataset GeneRIF Biological Term Annotations

Set type: biological term
Association: gene-biological term associations from literature-supported statements describing functions of genes
Measurement: association by literature curation

Genes (23):
- BMP4 (bone morphogenetic protein 4)
- BMP7 (bone morphogenetic protein 7)
- CCN1 (cellular communication network factor 1)
- SOSTDC1 (sclerostin domain containing 1)
- PTH (parathyroid hormone)
- DKK1 (dickkopf Wnt signaling pathway inhibitor 1)
- CTNNB1 (catenin beta 1)
- LRP5 (LDL receptor related protein 5)
- AKT1 (AKT serine/threonine kinase 1)
- ERBB3 (erb-b2 receptor tyrosine kinase 3)
- TNFSF12 (TNF superfamily member 12)
- VDR (vitamin D receptor)
- LRP4 (LDL receptor related protein 4)
- CA2 (carbonic anhydrase 2)
- BMP6 (bone morphogenetic protein 6)
- SOST (sclerostin)
- TNFSF11 (TNF superfamily member 11)
- WNT10B (Wnt family member 10B)
- MEPE (matrix extracellular phosphoglycoprotein)
- WNT1 (Wnt family member 1)
- NOG (noggin)
- IGF1 (insulin like growth factor 1)
- LRP6 (LDL receptor related protein 6)
